Gene set: PMC8140133-41467 2021 23327 MOESM7 ESM.xlsx-control-vs-DDR-Gene Name DDR1
Species: Homo sapiens
Database: Enrichr library Rummagene kinases
Study: PMC8140133
Set type: gene sets mined from supplementary tables of open-access papers
Resource: https://rummagene.com/

Genes (1174):
SYNDIG1L, GLB1L, AKR1B15, GRAMD1C, ANKRD45, USP18, ZNF469, ARHGDIG, ADAM11, CORO1A, INKA1, L3MBTL4, MSX1, MARCHF10, LY75-CD302, PPP1R3F, FAM78A, ANPEP, P2RX2, SPEF1, CNTN2, CA7, MIA2, PBLD, MYPN,
PRPH2, ABLIM3, LRP2BP, CNTNAP1, NPFFR1, ZNF287, PDE7B, NME2, ELFN2, BGN, LAIR1, AIPL1, SUSD2, TMEM217B, AQP4, AQP11, C1QTNF4, LRRK1, ESRRB, GPR85, NLRC5, HERC3, JHY, GCKR, EPHA6,
HSPB2, LRRC27, HEY1, PDE1B, USH1C, PCSK2, PGAM2, TCIRG1, BMP6, TAS2R31, FZD10, JAKMIP3, DOK3, TENM4, NFKBIA, RIN1, TEX11, PLA2R1, LIF, TNNI3K, LAMB3, ZNF160, NALCN, SOX21, SDS,
SKOR2, LRRC17, ODAD2, TNNC1, AMIGO1, GRAMD2A, TBX19, DNAI7, TSGA10IP, CCDC148, PODNL1, CALML4, BICC1, CRPPA, IL10RA, C1QTNF12, MYRFL, SERPINB3, TAS2R50, PAQR6, PDE4D, SLC35G2, TRIM58, VSTM4, ZNF136,
WNT3A, MAGEA3, BTNL9, COL9A2, ITGB1BP2, ABHD17A, MROH8, ROM1, CTAGE8, DCAF4L2, ZNF383, BMI1, RIN3, DSCAML1, TTC13, PILRB, TSLP, SERTM1, SLC35G3, HAP1, MAGEA11, C2CD4B, VIM, EOMES, EIF2S3,
CORO2B, LANCL3, EBI3, CACNA1C, ABCA8, LMOD3, IQCH, RNF25, FKBP9, KIAA0319, UBE2QL1, CAPS2, PIK3CG, PRDM16, CREB3L3, PLCXD3, FSIP1, TAGLN2, RIN2, CAPN13, WAS, ILDR2, WASHC2C, SP140, RALYL,
OOEP, CALD1, TBX6, ADGRB1, ZSCAN20, GRAMD4, CPEB2, CATSPERB, WASH2P, SPEF2, PGK1, PPP1R15A, SEC31B, HNRNPA1L2, SLC35G6, RAMP3, KCNAB2, CDKL3, RAPGEF3, LRRN4, CPA6, NMUR1, TACR3, DEPP1, COL28A1,
CAMK2B, PRB4, NYAP1, LRRC55, ST8SIA1, TDRD5, MCF2, MCTS2, DPP4, KLK4, GARIN2, POLN, PRM1, MVP, SOX7, TMEM132C, EIF4E1B, TNNI1, C1QTNF1, MFAP4, BARX2, ZNF324B, NKAIN2, DCLK3, PTPRN2,
ZKSCAN7, TMEM106A, CNTNAP3C, FSD2, SPARCL1, TNMD, PC, ARHGAP17, MFNG, CFAP119, SP5, CLCN2, DMTN, NRG3, SERHL, KCNA1, MBNL2, SLCO1B3, GREB1L, GPR158, SYCP1, TMEM213, FRMD3, TMEM40, ADRA2A,
TAPBPL, GAD1, MYRIP, LYPD5, SLC44A3, PCP4, TIRAP, PRLR, SERTM2, PTGER4, TLL2, JAML, GREM2, GRIK4, C1QTNF2, SEMA3C, TLR2, ABCG4, VMAC, USH1G, JAKMIP1, ELMO1, CPNE5, SLC16A3, PJVK,
SORCS1, ACBD6, MSX2, LRIG3, CD300A, SHISA6, PLA2G4A, SYTL5, PRB3, TMEM17, ISL1, SLC22A15, ART3, ZNF852, SLC32A1, CTSK, SPP1, DUOX1, TMPRSS15, RAD51AP2, GJB5, KIF12, MAMLD1, WASHC2A, TRPM1,
AKR7A3, SYCE2, ACSL6, FOXC1, HCN3, SLITRK1, NIPAL2, ADCK5, TAS2R45, RSPH1, HYKK, ARMC2, PTGER3, HPCAL4, CTAGE9, RPL17, ST3GAL3, MESP2, NGB, EFR3B, TAS2R43, PPP1R3E, TREX1, MEGF9, SYNPO,
ELAPOR1, OTUD7A, ZNF121, ETNPPL, RNF215, FCMR, NRGN, CDH26, EGR1, HAVCR2, CEACAM19, TTC29, TEKT3, S100A2, MORN1, OSCAR, ZNF347, ALG10B, SLC60A1, ZC3H12C, PLEKHA7, RASSF9, MORN3, CDK5R2, TPPP3,
PRKG2, C5AR1, HHIP, ZC3H12B, HEATR4, JUNB, MAGEA9, PLCE1, BCAS1, EYA1, FCSK, ARHGAP24, TNIP3, UNC13C, ANO9, HJV, TAS2R19, HCK, HLA-DQB1, EVA1A, PI15, EFCAB6, PLXNA4, HNRNPA1L3, FAM209A,
MESP1, CFAP221, PPP1R36, MUC4, EDN3, SVOPL, CHKB, FOXI2, MDGA2, UPB1, IRF9, DHRS4L2, DCAF4L1, TMEM217, PNMT, VSTM2L, PTGS2, MDH1B, GJB3, OXT, TIGIT, OPRL1, MAP3K10, MSRB3, BEST1,
PLEKHG1, IRF5, SLC5A11, PRPH, YAF2, SYT16, TVP23C-CDRT4, GPR20, CD164L2, XKR4, RAPGEF4, KCNJ10, BNIP3, SSC5D, SCUBE2, SEMA3E, RIBC2, DAND5, NR4A3, NUTM1, NPPC, SMG8, VSTM2B, ATP5MG, NPNT,
DLK2, HIVEP3, PKP1, SAMD15, LMO2, CCN3, LHX9, PLA2G4D, HFM1, ADGRE1, GPR83, KCNAB1, CPNE4, AMZ1, MST1, DYRK3, IQCC, HOXB1, ENG, CRYBB2, TTC22, APOLD1, KNG1, SMPX, CLDN5,
DLX4, BIRC3, SLC51A, UBXN10, CLIC6, NRG2, MYT1, ASPRV1, PRKCE, ACTN2, CDH11, MAGEA4, LCA5L, SPOCD1, G0S2, NR3C2, GABRE, EPHX4, MEIS2, ANXA1, SPAG17, OTX1, DSCAM, TRAPPC3L, CPQ,
SERPINB4, GTF2H2C_2, FAM229A, NFKBIZ, SLC16A4, PKHD1, LPXN, NDP, GRM3, FBXL13, MICAL2, RPL10L, DNAH8, ARHGEF28, TNFSF13B, TMEM171, ALG10, CNTNAP3B, CFAP74, CALHM5, PAM16, GADD45G, CKMT2, KCNQ1, PCDHB9,
PTH2, PRB1, OLFML2B, HSD17B1, PMAIP1, WASHC1, ASXL3, HS3ST6, RNF112, SLC7A5, HYAL3, SPX, IRF4, PRMT8, EVA1C, NAXD, DPEP1, PRH1, FILIP1L, NAA60, VSTM2A, PTX3, RAB27B, RAB36, CYP46A1,
STK31, EME2, TBC1D10A, VSIG1, VXN, SLC35D3, SST, RPS6KA6, CACNA1D, SBSPON, GRIN3B, SLC35G5, SLC15A2, XYLB, OAS3, PDE10A, ASPG, EMCN, IER5L, ANXA3, ATOH8, AGBL2, DACH2, IFI30, GP2,
ESR2, ARHGEF33, WASH3P, LOX, CARMIL3, LRTM1, AKR1B10, PLEK2, APOL2, PROM2, DNAH2, CTAGE4, SLC6A20, MTTP, LMO1, GPR146, CPLANE2, IGSF5, ERICH6, NME2P1, GADD45B, HYPK, CYTL1, NTN4, PTH1R,
GDPD3, CEL, ADAMTSL4, F13A1, EYA2, TNFSF10, B3GNT3, CERCAM, DHRS4L1, LHCGR, CLDN3, NR1I2, RNF212, TVP23C, DDIT3, GPR6, TMEM215, KCNAB3, SNX32, ATP6V1C2, LDLRAD4, MYO15B, XAB2, SLC16A14, PTGDS,
IFI35, ZC2HC1C, USH2A, LOXL4, GHDC, FAM167B, CCDC74B, SPACA9, TAS2R33, TMEM61, MISP3, FAM81A, NXPH4, SLC6A11, CFAP70, IKZF1, SCNN1B, RFTN2, CCL25, ABCB1, ANKS1B, ZCCHC18, PCDHB10, ZNF607, HSF2BP,
DOCK10, WASH6P, PIERCE2, SYCE1L, ACTA1, MAGEA9B, SFTPD, FBXO43, LBP, PLXNA2, NOX4, SSTR5, SELENOW, PAPOLB, DAW1, IL2RB, ITGAM, PRELID3A, FHIP2B, GLUD1, AQP5, VPREB3, TAS2R14, KCNH5, COL16A1,
SLC9B1, ARHGEF15, HRH3, ANKAR, RBP4, FAM185A, KLK5, TIGD4, OPRK1, IGF1, GDF7, NRCAM, ANO2, LGSN, NOS2, GHR, DHRS4, ST6GALNAC5, KCNRG, LEF1, ANGPT2, AHSG, MCHR1, CYP7B1, MT3,
CNEP1R1, PCDHA9, SCUBE3, S100B, GNG8, ZNF365, WASH4P, GGACT, TNS4, EPSTI1, CER1, TACR1, HPD, ESPNL, CFAP58, MAGEA8, CLEC4D, PPFIA4, HLA-DQB2, DLGAP2, TAFA2, POPDC1, WFDC1, ARHGAP25, MST1L,
FGF18, BARX1, RAB9B, CLCNKB, TAS2R20, ANKMY1, SH3RF3, TBC1D19, TGM4, CNTNAP3, AIFM3, RSPH4A, SMAD9, ENOX1, PRSS36, ZSWIM5, IL17RB, LRRN3, ZMYND15, PPFIA2, DES, MARCHF4, GABRB2, CSTA, EPN3,
CD8B2, F11, CCDC63, ADAMTS5, INCA1, FPGT-TNNI3K, SPATA1, GFAP, ZNF324, HAS1, FLRT3, LRRC3, ICAM5, ZXDA, ACVRL1, ARSA, ZNF112, LIPC, NME1-NME2, PLSCR4, PAG1, IFI44L, CDH15, PRH2, FGFBP1,
CLRN1, CD4, CCN5, OVGP1, ADCY6, GABARAP, TMEM266, LRRTM2, TMEM176B, GATA4, WDR31, LRRC3B, COMMD3-BMI1, CDNF, COL4A4, DMRTB1, ISLR, TM6SF2, CD53, S100A3, IL12RB2, SLC25A41, TVP23B, RENBP, CRYGB,
GNRH1, ZBTB7C, PLXNC1, SUN3, LURAP1L, TMEM229A, TENM2, TBXAS1, NXNL2, FXYD3, SLC5A12, STC1, NHLH1, ASCL1, CARD6, TSPAN11, SPTB, MOV10L1, THBS3, AMER2, MARCHF1, CORO6, OR9Q1, SDR42E2, LGR6,
OTUD6A, DIABLO, ITPRID1, TMEM86B, USP41P, TYROBP, PNMA2, BTN1A1, SECTM1, SERPINE1, NR4A2, PDYN, GPR156, GPX2, CAV1, FGF23, ARL9, GSG1L, C1QTNF6, ATP12A, TONSL, ABHD15, SHBG, TAGLN, GHRHR,
TMEM144, RASGEF1B, SLC4A4, EIF2S3B, SPNS1, GLUD2, NDUFV2, TAS2R46, ZCCHC12, FBXL2, MB, KIF4B, IDUA, FCRL5, PLPPR1, FAM162A, MUC1, MSC, RGS7, ADGRB3, FCRL3, IGDCC4, SAMD14, VASH1, OLIG2,
SPRY4, NFAM1, ADAM33, FOS, ALOX12, CTAGE15, FAM3B, HS3ST1, SLC35G4, TMEM175, CCDC159, SMPDL3A, MATCAP2, ADGRL4, STYK1, LRRIQ1, CARF, YJEFN3, DLST, CASKIN1, PPIP5K1, ATP2B3, OSMR, SLC9A5, RHBDL1,
SYT9, ERN2, EGR2, NEXMIF, MAPK4, SP6, SAXO2, WNT4, MARCHF11, SCUBE1, TRAM1L1, CRACR2A, KEL, AHRR, ENTREP2, APOL1, FAM209B, RWDD3, NEUROD2, SMAD7, WNT2B, SLC44A5, GCNT4, TGFB2, CD101,
C1QL2, GMFG, SNED1, TYMP, IL17D, INHBB, RNASEL, NID2, SATB2, GREM1, TRH, CD3D, CCDC74A, CHRD, DGKB, DCAF4, MYO1G, SLC1A2, SLC9B2, GTF2H2C, CDH2, ADAD2, SP140L, ATP1A4, CRACD,
PSD4, TAS2R36, LAIR2, PDE1C, TMEM79, MTMR11, SCARF1, ZNF385B, RTBDN, CLVS2, GNGT2, AGMO, WNK4, XIRP2, UPK3A, PCDHGB7, ADGRG1, PSAT1, PDIK1L, LMNTD2, SORCS3, KCNA5, PNMA5, BTBD8, ONECUT1,
NEK11, TRIM3, FGF1, XKR7, RBFOX1, AMBP, SLCO1B1, GPRC5A, PXDC1, EMX1, MID2, MAF, NQO1, LSMEM1, GFRA1, IRS4, SLCO1B7, GPR155, NTS, SCN11A, LRRC73, BMP2, SHISA7, MYL10, CUZD1,
SLC9A9, CABP4, PRB2, SNAI2, PYROXD1, AKR7L, HAS2, XDH, ERMAP, SLC46A3, LRAT, ZNF235, IGSF11, TPPP, ATP5MGL, VILL, SLC12A1, ACTC1, RNASE9, TMC8, AKAP14, TAS2R30, GJA8, WFIKKN1, PNLIP,
PLAC1, TMC1, SMPD3, MAGEA6, TINCR, RGS7BP, CTAGE1, CYP19A1, PPP1R14C, IL17RC, RAB24, PHETA2, SEC14L2, RHBDL2, AIM2, GLIPR1, CREG2, DEFB118, LUZP2, GLIPR1L2, DMPK, DEGS2, HSD17B7, DIO3, CCR10,
ALS2CL, ARHGAP8, TTC21A, INSL3, TBX1, SCHIP1, REEP1, RNF227, SCARA5, BCL11A, ERG, CHRNB4, ADRB1, KCNMB3, RASAL1, ADAMTS13, PCSK6, HYDIN, CDKN2A, SCN3B, BSND, RNFT1, PABPC1L2B, SMOC2, CTSO,
ST8SIA2, MSS51, GPR39, INHA, TMIE, TRADD, LEAP2, CD8A, GTF2H2, EHBP1L1, LKAAEAR1, SGCD, DNAI3, SLC19A2, MISFA, TMEM117, ATP10B, CD8B, CSDC2, ICAM4, MOXD1, GK5, HUS1B, SMOC1, STK32B,
CNTFR, PPP1R3C, TMEM151A, SERHL2, CSAD, MFAP5, CCDC146, ZNF503, CTAGE6, NPM2, PLPPR4, CELF3, SPTBN4, ZNF333, CYP2E1, KIF4A, LRRC10B, ZXDB, CACNA1E, GRIN2B, UFSP1, NCMAP, IRX1, SCNN1G, PDHA2,
SEC14L4, DNHD1, HNRNPA1, SGMS2, SERTAD1, EID3, SLC31A2, DCDC2, FAM13C, TBXA2R, TMEM233, DYDC1, GALNT9, HSPB6, ZNF169, GJA3, ZDHHC1, CSRP3, ARRDC4, CHADL, EFCAB3, IQANK1, FHAD1, GABRG1, LIPG,
TNRC18, COX6B2, GAD2, IFIH1, ST3GAL5, TSKS, RUSC2, RGS16, LYL1, CDHR3, TTC9B, PCSK4, SUSD4, TMEM44, ST8SIA6, SLC28A2, ZEB2, LYPD6B, AKR7A2, ACSM4, ASCL2, SH3TC2, CUL9, LRRC32, ANKRD31,
RIBC1, ZNF18, CFTR, TNS1, ARSG, OPRM1, PSTPIP1, TMEM255B, CCDC142, FAM53A, MAGEA10, RAG1, NPAS2, CACNA1B, FN3K, CDK20, ELMOD1, CALCA, BHMT2, CLCNKA, PARP3, ADGRG5, CSF1, SCN1A, LY75,
PDE8B, GGN, TOGARAM2, POU4F1, FGD2, PADI1, LCP1, CNGA1, NHSL2, DRC10, ZNF665, BMP1, CFAP57, SPATA6L, RCSD1, DHDH, CYP27B1, MCOLN1, RAI1, GABRB1, GCGR, MFSD6L, GATA5, ISL2
